Gene list: actomyosin structure organization (GO:0031032)
Species: Danio rerio
Database: FishEnrichr library GO Biological Process 2018
Set type: genes annotated to a Gene Ontology biological process

Genes (51):
- alpk3a (alpha kinase 3a)
- cav3 (caveolin 3)
- cbfb (core-binding factor subunit beta)
- cryaba (crystallin, alpha B, a)
- cryabb (crystallin, alpha B, b)
- cxcl12a (C-X-C motif chemokine ligand 12a)
- dmd (dystrophin)
- epb41l3a (erythrocyte membrane protein band 4.1 like 3a)
- epb41l3b (erythrocyte membrane protein band 4.1 like 3b)
- epb41l4a (erythrocyte membrane protein band 4.1 like 4A)
- epb41l4b (erythrocyte membrane protein band 4.1 like 4B)
- epb41l5 (erythrocyte membrane protein band 4.1 like 5)
- flncb (filamin C, gamma b (actin binding protein 280))
- gna12a (G protein subunit alpha 12a)
- hsp90aa1
- igfn1
- klhl41a (kelch like family member 41a)
- klhl41b (kelch like family member 41b)
- lmod2a (leiomodin 2 (cardiac) a)
- lmod2b (leiomodin 2 (cardiac) b)
- lrrc39 (leucine rich repeat containing 39)
- megf10 (multiple EGF-like-domains 10)
- mybpc1 (myosin binding protein C1)
- mybpc3 (myosin binding protein C3)
- mybpha (myosin binding protein Ha)
- mybphb (myosin binding protein Hb)
- myl7 (myosin, light chain 7, regulatory)
- mylipa (myosin regulatory light chain interacting protein a)
- mylipb (myosin regulatory light chain interacting protein b)
- myom2a (myomesin 2a)
- myom2b (myomesin 2b)
- myom3 (myomesin 3)
- naca (nascent polypeptide associated complex subunit alpha)
- orai1b (ORAI calcium release-activated calcium modulator 1b)
- sdc4 (syndecan 4)
- si:dkey-178k16
- si:dkey-200c24
- smyd1a (SET and MYND domain containing 1a)
- smyd1b (SET and MYND domain containing 1b)
- tfpi2 (tissue factor pathway inhibitor 2)
- tln1 (talin 1)
- tnni2a
- tnnt1 (troponin T type 1 (skeletal, slow))
- tnnt2c (troponin T2c, cardiac)
- tnnt2d (troponin T2d, cardiac)
- tnnt2e (troponin T2e, cardiac)
- tnnt3a (troponin T type 3a (skeletal, fast))
- tnnt3b (troponin T type 3b (skeletal, fast))
- ttn.2 (titin, tandem duplicate 2)
- unc45b (unc-45 myosin chaperone B)
- vcla (vinculin a)
